Organism: Homo sapiens
Source: CellMarker 2.0
Tissue: Liver
Condition: Hepatocellular Cancer

Marker genes (2):
- ASGR1 (asialoglycoprotein receptor 1): reported as ASGPR; experiment (PMID 32017145)
- GPC3 (glypican 3): experiment (PMID 32017145)

Cell type: Hepatocyte, Liver, Hepatocellular Cancer
Cell Ontology: CL:0000182
Papers: Detection of Circulating Tumor Cells and Their Implications as a Biomarker for Diagnosis, Prognostication, and Therapeutic Monitoring in Hepatocellular Carcinoma. Hepatology (Baltimore, Md.) 2020 (PMID 32017145)
